MMEL1-AS1
Homo sapiens, Enrichr library lncHUB lncRNA Co-Expression

Set type: genes whose expression correlates most with the named gene across public RNA-seq samples
Resource: https://amp.pharm.mssm.edu/lnchub/

Genes (100):
- ACAT1 (acetyl-CoA acetyltransferase 1)
- ACSS3 (acyl-CoA synthetase short chain family member 3)
- AP5M1 (adaptor related protein complex 5 subunit mu 1)
- ARL6 (ARF like GTPase 6)
- ATP6AP2 (ATPase H+ transporting accessory protein 2)
- ATP6V0A4 (ATPase H+ transporting V0 subunit a4)
- ATP6V0C (ATPase H+ transporting V0 subunit c)
- ATP6V0D2 (ATPase H+ transporting V0 subunit d2)
- ATP6V1A (ATPase H+ transporting V1 subunit A)
- ATP6V1B1 (ATPase H+ transporting V1 subunit B1)
- ATP6V1D (ATPase H+ transporting V1 subunit D)
- ATP6V1G3 (ATPase H+ transporting V1 subunit G3)
- BSND (barttin CLCNK type accessory subunit beta)
- C3orf18 (chromosome 3 open reading frame 18)
- CA12 (carbonic anhydrase 12)
- CKMT2 (creatine kinase, mitochondrial 2)
- CLCNKB (chloride voltage-gated channel Kb)
- CLDN8 (claudin 8)
- CLNK (cytokine dependent hematopoietic cell linker)
- CNTNAP5 (contactin associated protein family member 5)
- CPXM2 (carboxypeptidase X, M14 family member 2)
- CR1L (complement C3b/C4b receptor 1 like)
- CYLC1 (cylicin 1)
- DEFB1 (defensin beta 1)
- DGKI (diacylglycerol kinase iota)
- DGLUCY (D-glutamate cyclase)
- DMRT2 (doublesex and mab-3 related transcription factor 2)
- DUSP15 (dual specificity phosphatase 15)
- ERP27 (endoplasmic reticulum protein 27)
- ESRRA (estrogen related receptor alpha)
- FGF9 (fibroblast growth factor 9)
- FOXI1 (forkhead box I1)
- GABARAPL1 (GABA type A receptor associated protein like 1)
- GALNT17 (polypeptide N-acetylgalactosaminyltransferase 17)
- GCOM1 (GCOM1, MYZAP-POLR2M combined locus)
- GPRC6A (G protein-coupled receptor class C group 6 member A)
- HAGHL (hydroxyacylglutathione hydrolase like)
- HEPACAM2 (HEPACAM family member 2)
- HS6ST3 (heparan sulfate 6-O-sulfotransferase 3)
- HSD11B2 (hydroxysteroid 11-beta dehydrogenase 2)
- INSYN1 (inhibitory synaptic factor 1)
- KATNAL2 (katanin catalytic subunit A1 like 2)
- KIF13B (kinesin family member 13B)
- KIF21A (kinesin family member 21A)
- KLHL3 (kelch like family member 3)
- KLK15 (kallikrein related peptidase 15)
- KRTAP5-8 (keratin associated protein 5-8)
- LIN7A (lin-7 cell polarity scaffold A)
- LOC107983987 (small integral membrane protein 34B)
- LRIT3 (leucine rich repeat, Ig-like and transmembrane domains 3)
- LRRC14B (leucine rich repeat containing 14B)
- MOB1B (MOB kinase activator 1B)
- MUC20 (mucin 20, cell surface associated)
- MYO1H (myosin IH)
- MYRIP (myosin VIIA and Rab interacting protein)
- MYZAP (myocardial zonula adherens protein)
- NDUFA6 (NADH:ubiquinone oxidoreductase subunit A6)
- NKX6-1 (NK6 homeobox 1)
- NNT (nicotinamide nucleotide transhydrogenase)
- NR3C2 (nuclear receptor subfamily 3 group C member 2)
- NRG2 (neuregulin 2)
- NSUN7 (NOP2/Sun RNA methyltransferase family member 7)
- ODAD3 (outer dynein arm docking complex subunit 3)
- OGDHL (oxoglutarate dehydrogenase L)
- OR1L8 (olfactory receptor family 1 subfamily L member 8)
- OXCT1 (3-oxoacid CoA-transferase 1)
- PACRG (parkin coregulated)
- PLA2G4F (phospholipase A2 group IVF)
- PLCG2 (phospholipase C gamma 2)
- PLCL2 (phospholipase C like 2)
- PPARGC1A (PPARG coactivator 1 alpha)
- PRKAG2 (protein kinase AMP-activated non-catalytic subunit gamma 2)
- PVALB (parvalbumin)
- PXK (PX domain containing serine/threonine kinase like)
- RNF152 (ring finger protein 152)
- RTP2 (receptor transporter protein 2)
- SCIN (scinderin)
- SLC16A7 (solute carrier family 16 member 7)
- SLC39A13 (solute carrier family 39 member 13)
- SLC4A1 (solute carrier family 4 member 1 (Diego blood group))
- SMIM34 (small integral membrane protein 34)
- SMIM5 (small integral membrane protein 5)
- STAP1 (signal transducing adaptor family member 1)
- STPG2 (sperm tail PG-rich repeat containing 2)
- SYT10 (synaptotagmin 10)
- SYT17 (synaptotagmin 17)
- TANGO2 (transport and golgi organization 2 homolog)
- TBC1D1 (TBC1 domain family member 1)
- TBC1D14 (TBC1 domain family member 14)
- TFCP2L1 (transcription factor CP2 like 1)
- THSD7A (thrombospondin type 1 domain containing 7A)
- TMEM101 (transmembrane protein 101)
- TMEM116 (transmembrane protein 116)
- TMEM213 (transmembrane protein 213)
- TMEM38A (transmembrane protein 38A)
- TMEM61 (transmembrane protein 61)
- TRIM50 (tripartite motif containing 50)
- TSPAN5 (tetraspanin 5)
- TTC34 (tetratricopeptide repeat domain 34)
- ZDHHC23 (zDHHC palmitoyltransferase 23)
